# mitochondrial ribosome assembly

Organism: Candida albicans SC5314
Source: Gene Ontology annotations
Aspect: biological process
Evidence codes: IBA biological aspect of ancestor

The aggregation, arrangement and bonding together of the mitochondrial ribosome and of its subunits.

Genes annotated directly (1):
- CAALFM_C209920WA (uncharacterized protein): involved in, IBA

Further genes annotated to more specific terms (1):
- MTG1 (putative GTPase)

Identifier: GO:0061668
Parent terms: is a ribosome assembly
Child terms with annotated genes: mitochondrial large ribosomal subunit assembly (1)
